microRNA set: UAGGUUU
Species: Gallus gallus
Database: miEAA, miRBase Seed family mature

microRNAs (1):
- gga-miR-1816
